GO term: 3-beta-hydroxysteroid dehydrogenase [NAD(P)+]/C4-decarboxylase activity
Species: Arabidopsis thaliana
Database: Gene Ontology annotations
Description: Catalysis of the reaction: a 3-beta-hydroxysteroid-4-alpha-carboxylate + NADP+ = a 3-oxosteroid + CO2 + NADPH.
Identifier: GO:0000252
Synonyms: 3beta-hydroxy-4beta-methyl-5alpha-cholest-7-ene-4alpha-carboxylate:NAD(P)+ 3-oxidoreductase (decarboxylating); C-3 sterol dehydrogenase (C-4 sterol decarboxylase) activity
Parent terms: is a steroid dehydrogenase activity, acting on the CH-OH group of donors, NAD or NADP as acceptor
Child terms with annotated genes: 3-beta-hydroxysteroid dehydrogenase (NAD+)/C4-decarboxylase activity (3)
Aspect: molecular function
Evidence codes: IEA electronic annotation

Genes annotated directly (1):
- AT2G43420 (3-beta hydroxysteroid dehydrogenase/isomerase family protein): enables, IEA

Further genes annotated to more specific terms (2):
3BETAHSD/D2, 3BETAHSD/D1
